microRNA set: Urinary Bladder Neoplasms
Species: Homo sapiens
Database: miEAA, miRWalk Diseases mature

microRNAs (16):
- hsa-miR-30a-3p
- hsa-miR-145-5p
- hsa-miR-200c-3p
- hsa-miR-100-5p
- hsa-miR-195-5p
- hsa-miR-133a-3p
- hsa-miR-429
- hsa-miR-125b-5p
- hsa-miR-21-5p
- hsa-miR-200b-3p
- hsa-miR-30a-5p
- hsa-miR-203a-3p
- hsa-miR-143-3p
- hsa-miR-199a-3p
- hsa-miR-129-5p
- hsa-miR-99a-5p
